# FOXA2 (forkhead box A2) (part 8 of 11)

Organism: Homo sapiens
Source: UniBind robust binding sites
Method: ChIP-seq peaks with a well-placed motif match, within 1000 bases of a transcription start site; from most of the collection's experiments

Genes with a site, most supported first, continued:
ENSG00000250771, DCHS2, YWHAEP4, MTND2P33, MTCO1P9, PPID, ENSG00000249367, MIR3688-1, MIR3688-2, AC074344.2, ENSG00000250488, TMA16, ENSG00000177803, SPOCK3, RN7SL776P, CBR4, ENSG00000251445, ENSG00000229204, LINC02275, ENSG00000249525, ENSG00000248755, RN7SL253P, SAP30, LOC105377543, LINC02268,
AC012055.1, HPGD, ENSG00000251584, ASB5, SPCS3-AS1, LOC105377557, AGA, RNU1-45P, AC104803.1, RN7SKP13, DCTD, AC019193.2, ENSG00000283355, LOC124900589, AC099343.2, PRIMPOL, LINC01093, LRP2BP-AS1, UFSP2, SORBS2-AS1, SORBS2-AS2, FAM149A, ENSG00000253013, ENSG00000249378, ENSG00000289879,
AC122138.1, ENSG00000288549, MIR4277, ENSG00000289075, LINC02236, ENSG00000278877, ENSG00000280016, ENSG00000280449, AC034229.4, ENSG00000243744, TRIO, MARCHF11-AS1, ZNF622, ENSG00000289112, AC026790.1, RNA5SP180, RPL32P14, AC106744.1, CDH12, ENSG00000226432, AC010387.1, ENSG00000250099, RNU6-374P, LOC100533667, DPPA3P12,
RPL19P11, RPL9P17, RPL5P14, ENSG00000251062, LINC02160, RAI14, TTC23L, TTC23L-AS1, UGT3A1, NUP155, ENSG00000248587, ENSG00000248461, FYB1, C6, OXCT1, AC008945.1, ENSG00000286656, ZBTB35, TUBAP14, CCL28, AC114956.3, AC091860.2, ITGA2, ITGA2-AS1, ENSG00000279638,
MIR449A, MIR449B, AC008937.3, ENSG00000236068, RGS7BP, CENPK, ENSG00000248803, ENSG00000249721, ENSG00000253801, AC010273.3, AK6, RAD17, ENSG00000250387, LOC340090, ENSG00000251604, ENSG00000289535, ENSG00000250574, ZBED3, WDR41, ENSG00000214890, RPS3AP20, HOMER1, SERINC5, ENSG00000288741, SKP1P5,
RNU6-606P, AC114971.1, ENSG00000289462, TMEM161B, TMEM161B-DT, MEF2C-AS1, LINC01339, AC026780.2, CCT7P2, ARSK, GGCTP1, MIR583HG, ENSG00000249746, PCSK1, LIX1, RGMB-AS1, GIN1, ENSG00000272523, ENSG00000248966, WDR36, HMGN1P13, ENSG00000251099, ENSG00000251187, DCP2, ENSG00000286839,
TICAM2, TMED7, TMED7-TICAM2, AC008549.2, LOC107986375, ENSG00000251477, ENSG00000250891, AC114311.1, HSD17B4, ENSG00000249996, ENSG00000279772, ENSG00000288890, LMNB1, LMNB1-DT, ENSG00000250956, ENSG00000249312, RAPGEF6, FNIP1, ENSG00000273217, ENSG00000279584, SLC22A4, SLC22A5, MIR3936HG, ENSG00000197536, IL5,
SOWAHA, LOC101060035, DDX46, TXNDC15, MACROH2A1, AC026691.1, TRPC7, ENSG00000248351, LOC124901075, KLHL3, NPY6R, FAM13B, ENSG00000246323, RPS27AP18, ETF1, ENSG00000289155, SIL1, SNORA74A, ENSG00000249215, HARS2, HARS1, PCDHA3, AC005609.5, PCDHA4, PCDHAC2,
AC010223.1, PCDHB2, PCDHB11, PCDHB12, PCDHGB2, PCDHGA5, PCDHGA11, DELE1, RNF14, SPRY4, ARHGAP26-AS1, ENSG00000231579, ENSG00000279130, ENSG00000249881, JAKMIP2, AC008627.1, MIR145, ARHGEF37, PPARGC1B, PDGFRB, ENSG00000274235, AC091962.1, SGCD, MED7, MIR146A,
ENSG00000224012, AC008415.1, RPL21P59, ENSG00000229119, LOC124900211, FBLL1, GABRP, RN7SL339P, STK10, ENSG00000253439, BNIP1, ENSG00000253244, THOC3, CDHR2, SNCB, EIF4E1B, RPL21P60, MXD3, F12, OR1X5P, LOC728554, CLK4, MGAT4B, ENSG00000249412, LINC00847,
HEIH, ENSG00000271727, AL357054.3, AL445309.1, ENSG00000260239, RPP40, LYRM4-AS1, ENSG00000288860, RIOK1, SNRNP48, ENSG00000237685, ENSG00000274541, SMIM13, AL022724.2, AL157373.2, LOC100130357, ENSG00000145979, ENSG00000289257, RNU7-133P, AL353152.2, LINC01108, 5S_rRNA, ENSG00000287626, MYLIP, ENSG00000216364,
RNU6-1114P, AL022726.1, RNU6-141P, KAAG1, ENSG00000217805, AL022170.1, SLC17A4, H4C1, H1-3, H2BC9, H3C8, GUSBP2, PGBD1, ZSCAN12, RNU2-45P, RNU6-930P, TRIM27, OR2G1P, AL645939.4, HLA-V, HCP5B, TRIM40, HCG18, ENSG00000270604, IER3,
VARS2, LINC02571, MICB, SNORA38, ENSG00000291302, ENSG00000263020, ENSG00000204422, ENSG00000255552, PRRT1, RNF5, ENSG00000225914, ENSG00000233183, RPS10P13, LOC124901310, FKBP5, ARMC12, ENSG00000232909, MAPK14, ENSG00000224666, KCTD20, RNF8, ZFAND3, DNAH8, LINC00951, TREML1,
ENSG00000290034, AL365205.3, DNPH1, DLK2, TJAP1, LRRC73, RSPH9, EXOSC8P1, AL109615.4, HSP90AB1, NFKBIE, MIR4642, ENPP5, AL391538.1, EEF1A1P42, RHAG, CRISP1, DEFB112, ENSG00000216775, RN7SKP256, GCLC, ENSG00000218143, RNU6-1023P, HMGCLL1, BMP5,
LOC101927293, ENSG00000216859, EEF1B2P5, RPL9P18, RNU7-66P, RIMS1, SLC17A5, ENSG00000231762, LCAL1, BCKDHB, ENSG00000216352, PRSS35, SNAP91, SYNCRIP, SNORD50B, SNHG5, ENSG00000220240, LOC124901528, PM20D2, PM20D2-AS1, RN7SL11P, CASP8AP2, MIR4464, ENSG00000279403, ENSG00000270484,
MANEA, MANEA-DT, AL080316.1, ENSG00000283010, NPM1P38, LOC105377918, POPDC3, U4, CRYBG1, AL356859.1, MIR587, MICAL1, SNORA40C, SLC16A10, FYN, ENSG00000271498, FCF1P10, MROCKI, AL050331.2, RWDD1, ENSG00000289304, RFX6, ENSG00000219703, RNU6-253P, ENSG00000225549,
MCM9, AL137009.1, AL096854.1, ENSG00000218180, RPL23AP48, TRDN, NKAIN2, HDDC2, HEY2, RNA5SP216, TRMT11, VIM2P, PTPRK, ENSG00000289190, RNU6-861P, AL356124.2, L3MBTL3, SAMD3, ENSG00000289262, AL513524.1, TAAR2, ENSG00000234567, ENSG00000238059, TARID, TBPL1,
LOC128092253, AL355881.1, AL023693.1, PDE7B, LOC101928373, COX5BP2, MTFR2, LOC124901409, PEX7, LOC124900226, ENSG00000220412, TNFAIP3, SMIM28, ENSG00000225415, LOC100129844, LINC01625, RPS3AP23, PPIL4, AL078581.3, ENSG00000219433, LRP11-AS1, LOC124901527, PLEKHG1, ENSG00000218996, RNU6-1247P,
ENSG00000223039, IPCEF1, MTRES1P1, AL596202.1, ZDHHC14, AL117344.2, AL391863.2, TMEM181, SOD2, RNU4ATAC18P, WTAP, LPA, PLG, ENSG00000274903, AL590302.1, ENSG00000280057, RPS6KA2-IT1, RNASET2, CCR6, UNC93A, AL606970.5, ENSG00000226445, AL031259.1, PRKAR1B, AC073957.2,
GPER1, TMEM184A, MAD1L1, EIF3B, LOC107986760, ENSG00000288620, RNU6-215P, LINC02983, RNF216, ENSG00000290835, LOC100533631, CCNB2P1, NXPH1, LOC105375148, AC004879.1, LOC100419641, C7orf78, DGKB, BRWD1P3, AHR, SNX13, ENSG00000279048, RN7SKP266, ENSG00000226522, FERD3L,
MACC1-AS1, MACC1, RN7SL542P, MIR1183, STEAP1B-AS1, KLHL7, ENSG00000230658, ENSG00000234800, AC005165.3, SNX10-AS1, HOXA1, ENSG00000276528, HOXA5, CPVL-AS2, AC005162.2, ENSG00000223813, ENSG00000235379, NCAPD2P1, NPSR1-AS1, AC006960.3, AOAH-IT1, VPS41, ENSG00000233854, ENSG00000259826, LINC01449,
COA1, MRPS24, GCK, CAMK2B, ZMIZ2, MYO1G, ENSG00000272556, AC004870.4, AC004870.2, ENSG00000285536, AC020743.1, DDC-AS1, LOC124901632, RNU2-29P, VSTM2A, VOPP1, FKBP9P1, ZNF736, MIR6839, ZNF138, RNU6-912P, ENSG00000224365, CRCP, ENSG00000290090, ENSG00000291153,
CALN1, ENSG00000270555, SBDSP1, RN7SL625P, GTF2IP4, SPDYE10, BCL7B, PTPN12, ENSG00000281008, RPL13AP17, MAGI2-AS2, RNU6-530P, RNA5SP235, ENSG00000229251, TP53TG1, ENSG00000273623, ENSG00000276185, ABCB4, ZNF804B, CYP51A1, CYP51A1-AS1, LRRD1, PEX1, RBM48, ENSG00000266794,
ENSG00000213483, AC003092.1, LOC107986821, ENSG00000219807, ENSG00000231153, ENSG00000271159, ASB4, DYNC1I1, RNU7-188P, KPNA7, ZNF789, ZNF394, ZNF655, ENSG00000260445, LOC105375423, RPL7P60, PCOLCE, PCOLCE-AS1, ENSG00000232445, ENSG00000170409, ENSG00000270249, NAPEPLD, SYPL1, GPR22, LAMB1,
NRCAM, PNPLA8, LOC105375448, ENSG00000230192, LOC100420226, ZNF277, LSMEM1, LOC107986837, LINC01393, CAV1, CAPZA2, AC002465.2, CFTR-AS1, ENSG00000224136, LSM8, ANKRD7, KCND2, ENSG00000227371, PTPRZ1, IQUB, LOC105375483, SSU72L6, RPS2P31, RNU6-102P, GRM8,
ENSG00000236105, FSCN3, ENSG00000240579, RNU7-54P, ENSG00000272601, METTL2B, AC018638.7, KCP, ENSG00000244556, ENSG00000242162, TMEM209, SSMEM1, CPA4, MEST, MESTIT1, MIR335, MKLN1-AS, RPS14P10, LOC101928782, LOC100506937, EXOC4, AC008154.1, BPGM, AGBL3, SLC13A4,
ENSG00000289600, LOC105375523, MIR490, ENSG00000234352, ENSG00000289438, ATP6V0A4, RNU6-85P, ENSG00000242703, PRSS3P3, TRBV7-3, OR2A14, CNTNAP2, ENSG00000231397, ZNF862, AOC1, ENSG00000241456, PRKAG2, ENSG00000290095, AC093726.2, AC008060.2, RPS27AP12, LOC101927914, LINC01022, MIR5707, ENSG00000254104,
AC100810.3, CLN8-AS1, MIR596, LOC105377779, ARHGEF10, AC245164.1, LOC124902045, ENSG00000222589, VPS51P14, LOC105379224, ENSG00000289622, LOC124900259, ENSG00000233609, AC022784.2, TNKS, MSRA, AC034111.2, RP1L1, MIR5692A2, AC106845.1, AC019270.1, LOC102725080, MIR383, MSR1, MICU3,
ENSG00000289225, LOC124900256, ATP6V1B2, AC087854.1, AC037459.4, ENSG00000284956, ENSG00000254002, AC011726.2, RNU6-1276P, ENSG00000253290, ENSG00000253615, AC025871.3, AC025871.2, FZD3, EXTL3, EXTL3-AS1, AC108449.2, AC108449.3, HMGB1P23, ENSG00000254086, AC131254.2, AC026979.1, ENSG00000279041, RNU6-663P, ENSG00000253993,
LNCMB2, AC124067.2, ENSG00000253181, PLPBP, BRF2, RAB11FIP1, ENSG00000270865, EIF4EBP1, BAG4, LSM1, ENSG00000248585, AC084024.4, PLPP5, AC087362.1, LETM2, AC087623.3, AC016813.1, ENSG00000253665, TCIM, AC010857.1, ZMAT4, ENSG00000289514, ENSG00000289275, LOC101929268, AC022915.3,
ENSG00000286878, SNAI2, ENSG00000288761, ENSG00000254268, AC064807.4, CHCHD7, BPNT2, AC012103.1, AC027698.1, NSMAF, TOX-DT, TOX, AC091173.1, ENSG00000253894, LINC01414, BHLHE22-AS1, PDE7A, ENSG00000272192, ADHFE1, ENSG00000285791, AC009879.4, ENSG00000253623, SNORD87, AC021321.2, PREX2,
RNA5SP269, ENSG00000247570, ENSG00000288966, LOC101926908, AC111149.1, CASC9, HNF4G, ENSG00000253391, LOC101927040, MRPS28, RN7SL41P, AC079209.2, AC009902.3, FABP5, RALYL, ENSG00000260493, CA13, ENSG00000258256, AC037450.1, TMEM64, AC103409.1, AF181450.1, LOC101926956, IRF5P1, RNA5SP274,
AC084346.1, SDC2, RPS2P33, RPS23P1, ENSG00000278914, LOC100420057, AP003472.2, ENSG00000289653, ENSG00000236939, ENSG00000255105, RPL17P32, AC103853.2, AC025508.1, ENSG00000289094, AC087620.1, EIF3E, NUDCD1, ENSG00000253434, RNA5SP276, ENSG00000244642, AC091563.1, AC037486.1, SACK1A, ENSG00000253258, LOC392266,
AC135166.1, TMEM65, RN7SL329P, LOC101927657, ENSG00000278324, MIR3686, DNAAF11, AF230666.1, SLA, ENSG00000253288, PEG13, ENSG00000253266, ENSG00000254197, LY6K, MINCR, MAFA, CYC1, RN7SL592P, GLIS3-AS1, ENSG00000228322, SLC1A1, SPATA6L, ENSG00000237553, AL135786.2, ENSG00000233846,
MAHAC, RPS3AP54, RN7SL123P, DMAC1, LOC105375971, AL355672.1, ENSG00000214121, LINC00583, SNAPC3, RNU6-246P, LINC03041, SAMM50P1, ENSG00000236857, AL158077.2, RNU4-26P, AL353732.1, MIR31, ELAVL2, AL161628.1, LINC01241, AQP7, ENSG00000231991, UBE2R2-AS1, RN7SKP114, ENSG00000288949,
ENSG00000279336, RPS8P9, RPP25L, DCTN3, IL11RA, ATP8B5P, ENSG00000287287, TPM2, RECK, GNE, ZCCHC7, LOC105376034, POLR1E, EXOSC3, ENSG00000213839, RNU7-124P, ENSG00000184523, AL512625.2, FAM74A3, ENSG00000229814, ANXA1, AL137018.1, AL353780.1, H3P32, GCNT1,
PCA3, CEP78, PSAT1, RNU6-1035P, FRMD3-AS1, GKAP1, LOC124900638, C9orf153, ENSG00000270688, ENSG00000234460, CDK20, SECISBP2, ENSG00000278382, AL158071.5, ENSG00000290644, ENSG00000229530, ASPN, RNU6-714P, MIR548AU, MIRLET7F1, MIRLET7A1, ENSG00000224815, CDC14B, ENSG00000227257, VN1R51P,
MIR1302-8, PTCSC2, NANS, TBC1D2, ADIPINT, AL162394.1, LOC100421294, LINC01492, SLC44A1, RNU6-996P, SVEP1, RPS21P5, RNU6-710P, ZNF618, RNU6-1082P, AL354754.1, TUBB4BP6, ENSG00000213216, STRBP, MIR7150, DENND1A, RN7SL302P, RNU6-1020P, ENSG00000279137, ZBTB43,
SH2D3C, CDK9, SLC25A25, NAIF1, PTGES2, PTGES2-DT, GLE1, PHYHD1, AL161785.2, ENSG00000204055, ENSG00000285287, AL445645.1, BX649601.1, MIR4669, KCNT1, DNLZ, SNHG7, SNORA17A, ENSG00000281808, PHPT1, ENSG00000288873, FBXW5, C8G, XG, FAM9B,
ENSG00000282306, ENSG00000282501, GEMIN8, ACE2, ENSG00000285602, ZRSR2, ENSG00000289237, PDHA1, CNKSR2, LOC124905258, SAT1, SAT1-DT, LOC127933115, PCYT1B, NR0B1, DYNLT3, RNU7-7P, AL592164.2, USP9X, GPR82, ENSG00000231566, VEZTP1, ENSG00000235636, ENSG00000235350, ENSG00000220125,
CPSF1P2, ENSG00000276897, SMC1A, GNL3L, TRO, VCF2, UBQLN2, ENSG00000233661, RNU6-1225P, ITGB1BP2, ATRX, ATP7A, ENSG00000248503, DACH2, PABPC5, PABPC5-AS1, ENSG00000235425, AL022151.1, DIAPH2, ENSG00000252296, SYTL4, CSTF2, TAF7L, ENSG00000183911, RPL36A,
ARMCX5, ARMCX5-GPRASP2, ENSG00000223546, NXF3, TCEAL9, RAB40A, ENSG00000213569, FRMPD3, COL4A6, IRS4, ALG13, IL13RA2, SLC25A5, SLC25A5-AS1, UBE2A, LOC107985694, RNF113A, NDUFA1, AC002377.1, XIAP, ENSG00000237331, RNU6-122P, ENSG00000237025, ENSG00000225689, SLC25A14,
OR5AW1P, IGSF1, LOC124905218, ENSG00000227183, GPC3-AS1, BRS3, LDOC1, SPANXA2-OT1, L29074.1, VMA21, AF274853.1, RENBP, DPH3P2, ENSG00000229163, ENSG00000244246, ENSG00000231988, ENSG00000236477, ENSG00000114374, ENSG00000236429, ENSG00000277438, TTTY4B, ENSG00000228327, ENSG00000291215, ENSG00000285268, ENSG00000272438,
AL645608.2, SAMD11, NOC2L, PLEKHN1, HES4, ENSG00000217801, AL645608.8, AL390719.3, UBE2J2, ATAD3A, TMEM240, ENSG00000290854, SKI, AL589739.1, AL590438.1, ENSG00000227589, TP73, CEP104, DFFB, LINC01345, ENSG00000233304, LINC01646, ENSG00000231510, KCNAB2, KLHL21,
AL359881.3, RNU1-7P, SLC45A1, H6PD, AL139424.3, CENPS, CENPS-CORT, AL139424.1, MASP2, AGTRAP, CLCN6, NPPB, SBF1P2, ENSG00000270914, PDPN, FHAD1, SCARNA21B, AGMAT, ENSG00000224321, UQCRHL, AL355994.3, ENSG00000291077, ENSG00000233929, SPATA21, ARHGEF10L,
KLHDC7A, AL137127.1, EMC1-AS1, AKR7A3, OTUD3, MUL1, ENSG00000236216, LINC02596, MIR4418, ZNF436, ZNF436-AS1, MDS2, ELOA-AS1, SRRM1, MIR6731, AL031432.1, RHCE, MACO1, CNKSR1, RPS6KA1, ENSG00000287810, GPN2-AS1, ENSG00000289554, GPATCH3, OSTCP2,
RNU6-48P, ENSG00000241547, LOC105376892, ENSG00000233975, ENSG00000230833, ENSG00000231344, ENSG00000289576, MED18, AL357500.1, AL645944.2, ENSG00000232768, RNU6-40P, ADGRB2, KPNA6, SYNC, RNF19B, ENSG00000278966, ENSG00000279179, MIR3605, CSMD2, MIR552, AL122010.1, SMIM12, AGO1, CFAP97P1,
AGO3, AL139286.2, THRAP3, SNORA63C, MRPS15, CSF3R, LITATS1, MEAF6, SNIP1, MANEAL, YRDC, C1orf122, POU3F1, MIR3659HG, ENSG00000286552, LINC01343, RRAGC, RRAGC-DT, ENSG00000273637, RNA5SP44, PABPC4, ENSG00000289711, ZMPSTE24, ENSG00000259943, ZFP69B-DT,
ENSG00000279667, ZFP69, GTF2F2P2, LOC100128362, AL391730.2, SLFNL1, SCMH1-DT, RNA5SP45, EDN2, LOC128125817, ZMYND12, PPCS, AC098484.2, ENSG00000285728, SVBP, MED8, SZT2, KDM4A, ENSG00000284989, ENSG00000236200, MIR6079, RNF220, MIR5584, KIF2C, RPS8,
AL592166.1, SNORD55, ENSG00000234315, ZSWIM5, PPIAP36, ENSG00000281112, RPL7AP16, TMEM69, ENSG00000232467, PIK3R3, ENSG00000227857, TSPAN1, POMGNT1, LURAP1, ENSG00000225779, CYP4A22, LINC00853, ENSG00000225506, RPL21P25, BEND5, AC099788.1, AGBL4, ELAVL4-AS1, LOC105378710, ENSG00000225671,
DMRTA2, ENSG00000237130, MIR4421, RNF11, LINC01562, RPS2P8, TTC39A-AS1, EPS15, OSBPL9, NRDC, TXNDC12, ENSG00000213735, AL513218.2, ORC1, PRPF38A, GPX7, COA7, AC099677.4, LOC100652967, ENSG00000265815, ENSG00000237279, ENSG00000227644, CZIB, CZIB-DT, MAGOH,
MAGOH-DT, NDC1, ENSG00000279049, LINC02784, ENSG00000237173, ACOT11, C8A, DAB1, DAB1-AS1, ENSG00000228121, NFIA-AS2, AC099791.3, ENSG00000270549, AC099794.1, ENSG00000237163, ALG6, RPL19P3, AL445205.1, AK4, AC119800.1, DNAI4, ENSG00000289394, LOC124900434, IL12RB2, RNU6-387P,
RNU6-1031P, ENSG00000238139, RN7SL392P, DEPDC1-AS1, LINC01707, LINC01758, SGO1P1, AL117353.1, RN7SL538P, LINC01788, AL513285.1, LOC105378798, TNNI3K, AC105271.1, ERICH3, AC099786.1, ENSG00000224149, SNORD45A, MSH4, AL035409.1, ENSG00000287647, ZZZ3, MIGA1, RNA5SP21, ENSG00000232015,
IFI44, LINC01781, AL157944.1, ENSG00000233008, TTLL7, ENSG00000226970, SPATA1, GNG5, MIR4423, CLCA1, CLCA3P, ENSG00000270507, ENSG00000241975, AC099063.1, ENSG00000233235, CAPNS1P1, LRRC8C, ENSG00000271949, RN7SL653P, ENSG00000226773, ENSG00000225505, RPL5, SNORD21, RN7SKP123, ENSG00000225297,
ENSG00000229567, MTATP6P13, MTCO3P21, MTND3P21, ENSG00000250890, ENSG00000233482, ABCD3, AC118469.2, ENSG00000232857, SLC44A3, LOC101060164, DPYD-AS1, SEC63P1, BX005019.1, ENSG00000233557, PLPPR5-AS1, PLPPR5, ENSG00000231996, ENSG00000241073, MIR553, VCAM1, ENSG00000225938, S1PR1, ENSG00000162699, RN7SKP285,
RNPC3, RNPC3-DT, PRMT6, ENSG00000224550, MIR7852, SPATA42, ELAPOR1, CYB561D1, AMIGO1, GNAI3, ENSG00000290117, MIR197, CSF1, PROK1, DENND2D, CHIA, ENSG00000227179, KCND3-IT1, CTTNBP2NL, WNT2B, CAPZA1, MRPL53P1, MOV10, AL603832.1, TAFA3,
LINC01356, ENSG00000224167, PTPN22, BCL2L15, ENSG00000270780, MRPL57P1, RN7SL432P, NR1H5P, TSHB, NGF-AS1, NGF, ENSG00000229101, ENSG00000214204, LOC124904669, MIR320B1, CD2, FTH1P22, TENT5C-DT, ENSG00000213262, WARS2, WARS2-AS1, HAO2, HAO2-IT1, HSD3BP2, ENSG00000203855,
NBPF8, RNVU1-19, AC253572.2, RNVU1-23, RNVU1-26, RNVU1-14, AC245014.3, RNVU1-31, ANKRD34A, LINC00624, ENSG00000289419, ACP6, GJA5, RNVU1-7, LOC124904403, RNU1-155P, ENSG00000225871, NOTCH2NLC, H2AC19, ENSG00000290792, SF3B4, APH1A, TARS2, GOLPH3L, UBE2D3P3,
CTSK, ENSG00000229357, RNU6-884P, SEMA6C, ENSG00000289288, LYSMD1, ENSG00000163156, AL391069.1, CGN, AL391335.1, MRPL9, OAZ3, AL450992.3, RPTN, ENSG00000183586, LCE1F, LINC01527, SPRR2E, SPRR2G, LOC101928009, PGLYRP3, S100A6, S100A5, AL513523.4, GATAD2B,
LOC101928059, ENSG00000289935, AL358472.4, TPM3, MIR190B, CFAP141, HAX1, LOC124904806, AL162591.2, AL592078.1, KCNN3, DPM3, TRIM46, KRTCAP2, MIR92B, GBA1, ENTREP3, AL162734.1, ARHGEF2-AS1, RAB25, GPATCH4, AL590666.4, CRABP2, MRPL24, PRCC,
KIRREL1, SMIM42, ENSG00000227295, OR6Y1, OR10Z1, ENSG00000226949, PYHIN1, CADM3, OR10J8P, OR10J9P, CRP, LOC101928264, ENSG00000279430, RPL27AP2, IGSF8, ATP1A4, RNU4-42P, VANGL2, ENSG00000235101, PFDN2, NIT1, RRM2P2, FCGR2A, HSPA6, MIR4654,
RNA5SP61, LOC107985222, RGS5-AS1, HMGB3P6, AL357568.2, AL356441.1, ENSG00000224358, RPS3AP10, ENSG00000203307, LINC01363, AL359962.3, DCAF6, MIR1255B2, TIPRL, RPL34P1, SFT2D2, TBX19, LINC00626, AL135926.2, SELP, SELE, ENSG00000235303, MROH9, RPLP1P3, RNU6-157P,
PIGC, SUCO, TNFSF18, LOC646870, PRDX6, RPL30P1, ENSG00000237317, ENSG00000231378, RNU6-307P, AL590723.1, COP1, LOC124904756, ENSG00000224968, TEX35, LOC101928866, FAM20B, TOR3A, ENSG00000225711, RN7SL230P, ENSG00000225857, KIAA1614, KIAA1614-AS1, MR1, AL358393.1, ENSG00000222397,
AL355482.1, ENSG00000226570, LAMC1, AL137800.1, APOBEC4, C1orf21, C1orf21-DT, ENSG00000285847, RNU7-13P, FTH1P25, ENSG00000273004, GS1-279B7.1, AL136372.2, LINC03121, AL929288.1, RPS3AP9, AL691515.2, BRINP3-DT, LINC01720, LINC01680, RGS1, MIR4426, RGS2, RN7SKP126, MIR1278,
LOC105371672, ZBTB41, ENSG00000290127, ENSG00000233040, C1orf53, AC105941.1, LINC02789, EEF1A1P44, AC097065.2, ZNF281, INAVA, RNU6-501P, LGR6, LOC100420423, CYB5R1, ENSG00000236035, REN, ENSG00000226330, RPL17P8, CDK18, SLC60A1, RAB29, AC119673.1, PM20D1, ENSG00000285417,
LOC124900428, AC244035.2, DYRK3, DYRK3-AS1, FCMR, ENSG00000237074, CR2, CDCA4P3, MIR29B2, AL606753.2, MIR205HG, G0S2, ENSG00000236136, LOC124904503, AL034351.3, AC096637.1, LPGAT1-AS1, DTL, INTS7, NENF, LOC105372906, ENSG00000237980, AL592402.1, PTPN14, ENSG00000287008,
LOC124904778, AL358452.1, ENSG00000286775, ENSG00000223375, LOC124904666, AL360093.1, AC096642.1, AL356364.1, RAB3GAP2, RPLP0P5, ENSG00000234863, HDAC1P2, MTARC2, LINC01352, HLX-AS1, LINC02257, HHIPL2, MIA3, FAM177B, TLR5, LOC124904522, AL359979.1, ENSG00000227621, SEPTIN7P13, ENSG00000221406,
RNU6-1304P, MIR6741, ENSG00000223282, AL353689.2, ZNF678, ENSG00000230005, ENSG00000224566, AL136379.1, AL670729.2, TRIM11, AL139288.1, H2AC25, H2BC26, MIR4666A, RNA5S17, RNA5SP18, ENSG00000271399, URB2, TAF5L, ENSG00000224407, COG2, CAPN9, C1orf198, ENSG00000223393, ENSG00000274121,
LOC105373170, ENSG00000236244, AL160408.4, LINC02961, MTND4P10, MTND4LP21, MTND3P8, MTCO3P46, ENSG00000227236, NID1, ENSG00000235371, AL359921.2, HEATR1, RPL35P1, YWHAQP9, LINC01139, AL359551.1, AL359918.2, THAP12P8, MIR3123, RGS7, LOC124904601, WDR64, TUBB8P6, ENSG00000277099,
ENSG00000272865, ENSG00000270859, DESI2, COX20, BX323046.1, RNU1-132P, KIF26B, KIF26B-AS1, SCCPDH, ENSG00000286747, ZNF496-DT, OR14A2, OR2T32P, OR2T33, ZNF692, ZNF692-DT, RPL23AP25, LARP4B, RNU6-889P, LINC02662, AL713851.2, ENSG00000289597, AL139280.2, AL356433.1, ENSG00000289882,
AL357833.1, ENSG00000229672, AKR1E2, AKR1C2, ENSG00000225418, RPL26P28, UCN3, RN7SL445P, SDCBPP1, LOC107984202, ENSG00000285743, ENSG00000270811, ENSG00000278982, ENSG00000289239, RNU6-535P, GATA3, GATA3-AS1, ENSG00000225053, ENSG00000289897, ENSG00000271251, ENSG00000236420, LINC02670, ENSG00000279575, SFTA1P, CELF2,
LOC105376412, RNU6-1095P, ENSG00000234091, ENSG00000229751, DCLRE1C, MEIG1, ENSG00000237470, OLAH, ENSG00000228312, NMT2, PTER, VIM-AS1, PRPF38AP2, TMEM236, ENSG00000235020, ENSG00000240291, LOC105376440, AC069549.2, AMD1P1, MTND1P21, NEBL, ENSG00000228860, AL158211.3, SPAG6, ENSG00000279819,
RN7SKP220, MYO3A, ENSG00000284951, RNA5SP307, ENSG00000290434, RNU6-946P, RNU6-490P, RNU2-24P, ENSG00000278830, LINC02673, RAB18, ENSG00000230500, ENSG00000237746, ENSG00000274985, LOC124902571, LOC124902403, DNM1P17, AL359532.1, KIF5B, AL158834.2, EPC1-AS1, AL353600.1, ENSG00000226412, ENSG00000288987, FZD8,
RPL7P37, PCAT5, RNU6-795P, ENSG00000290535, SEPTIN7P9, LOC441666, CCNYL2, ZNF37BP, ENSG00000230425, BMS1, RNU6-885P, CSGALNACT2, CSGALNACT2-DT, SNORD3J, ENSG00000230555, ZNF32-AS1, ENSG00000228426, ENSG00000214089, EIF2AP4, ENSG00000270258, RPS19P7, ENSG00000232554, FAM25EP, PTPN20, GDF10,
ENSG00000254929, MAPK8, FAM170B, AL138760.1, TIMM23B-AGAP6, TIMM23B, PARG, ENSG00000231345, AL512366.1, A1CF, PRKG1, AC022537.1, SNRPEP8, AL355314.1, ZWINT, LOC124900300, ENSG00000270192, UBE2D1, AC025038.1, LINC02621, ZNF365, ENSG00000285837, LOC283045, LOC124902436, ENSG00000234489,
ENSG00000289487, ENSG00000224412, ENSG00000270754, ENSG00000228065, ENSG00000277056, RNU6-523P, HERC4, RPL26P29, ENSG00000270494, SNORD98, STOX1, DDX50, RNU6-571P, HKDC1, RPS15AP28, TACR2, ENSG00000232734, ENSG00000232142, ADAMTS14, ENSG00000279406, C10orf105, SNX19P4, AL513185.1, ENSG00000231471, ENSG00000232646,
AL731563.2, NUDT13, AC022400.4, SEC24C, LOC124902453, POFUT4, AC022400.2, AC010997.5, RNU6-673P, AC013286.1, KCNMA1-AS2, AL731575.1, AL450306.1, POLR3A, AL731555.1, LINC00856, AL133481.1, ENSG00000271985, NUTM2B-AS1, ENSG00000235924, ENSG00000232950, DYDC1, RPS7P9, WARS2P1, NRG3,
ENSG00000234931, TNPO1P1, ENSG00000233189, AL844892.2, LDB3, GLUD1, ENSG00000227905, RNLS, ENSG00000289952, LIPJ, ENSG00000237205, ENSG00000235150, ENSG00000271385, RNY3P12, ENSG00000232709, FRA10AC1, SLC35G1, PLCE1-AS1, AL138759.1, ENSG00000234026, PDLIM1, SORBS1, AL136181.1, TLL2, SLIT1,
MMS19, UBTD1, HOGA1, ENSG00000249967, AVPI1, CRTAC1, PYROXD2, ENTPD7, AL133353.1, EBAG9P1, CYP2C23P, SEC31B, MIR608, LZTS2, LBX1-AS1, LINC02681, AL133387.1, POLL, DPCD, NPM3, KCNIP2, NFKB2, CYP17A1, AS3MT, ENSG00000278498,
PDCD11, ATP5MK, AL121929.1, ENSG00000289972, SH3PXD2A-AS1, ENSG00000228261, CFAP58-DT, ENSG00000229466, AL731574.1, XPNPEP1, MIR4680, AL158163.1, SHOC2, BBIP1, MIR548E, ADRA2A, AL136119.1, AL139120.1, AL158212.5, ENSG00000225292, LOC107984270, NRAP, MIR4483, ENSG00000288933, AL592546.3,
TDRD1, ENSG00000230165, ENSG00000279796, ENSG00000229668, ATRNL1, PNLIPRP3, ENSG00000227096, PNLIP, PDZD8, EMX2, RPL17P36, ENSG00000213574, SNORA19, ENSG00000271343, RGS10, MIR4682, AL391425.1, RNU6-728P, ARMS2, BUB3, AL357127.1, ZRANB1, ENSG00000213170, ADAM12, AL589787.2,
LINC00601, ENSG00000270778, MKI67, DPYSL4, LRRC27, PWWP2B, ENSG00000234311, LINC01168, PAOX, AL731769.1, ENSG00000277290, AC136475.3, PTDSS2, HRAS, LRRC56, PHRF1, MUC5AC, BRSK2, KRTAP5-5, PRADX, ENSG00000229671, AC132217.1, TSPAN32, C11orf21, LOC105376520,
TSSC4, KCNQ1-AS1, CDKN1C, AC131971.1, TSSC2, XNDC1CP, PGAP2, ENSG00000224555, RPS29P20, OR51R1P, OR52K3P, OR52I1, OR51F5P, ENSG00000290647, OR51C4P, OR51A8P, OR51H1, OR51A3P, OR52E1, OR52E3P, OR51B3P, ENSG00000236248, OR51J1, HBG2, HBE1,
UBQLN3, OR52P1, OR56B2, OR52N1, OR52E6, OR52E4, OR56A1, FHIP1B, CCKBR, ENSG00000270435, CAVIN3, SMPD1, TPP1, ENSG00000255390, GVINP1, OR6A2, OR10A2, ZNF215, OVCH2, NLRP10, RIC3-DT, TRIM66, SNORA3A, ENSG00000254884, RN7SKP50,
RNF141, LINC02752, CSNK2A3, AC023946.1, MIR4299, ENSG00000255309, USP47, MIR6124, ENSG00000254680, AC013549.3, TEAD1, ENSG00000254670, ENSG00000255018, RN7SKP151, ENSG00000254583, ENSG00000255088, LINC02548, COPB1, CALCA, TPH1, MRGPRX3, AC084117.1, MISFA, ENSG00000279837, ENSG00000254966,
MRGPRX9P, ZDHHC13, ENSG00000255270, LOC124900310, MIR4694, HTATIP2, SLC6A5, RNA5SP336, NELL1-AS1, SLC17A6, SLC17A6-DT, AC040936.1, LINC01495, LOC105376588, ENSG00000255418, LOC100131557, ENSG00000254465, ENSG00000254594, BBOX1-AS1, BDNF, ENSG00000177447, RN7SKP158, LINC02758, ENSG00000255227, AC110058.1,
LINC02546, AL137804.1, EIF4A2P5, ENSG00000273908, ENSG00000276530, ENSG00000277119, HNRNPA3P9, CSTF3, CSTF3-DT, KIAA1549L, NAT10, CAT, ENSG00000289526, ENSG00000255443, FJX1, AL138812.1, LDLRAD3, WEE2P1, AL136146.2, ENSG00000241228, LINC02760, ENSG00000279004, RPL18P8, AC021723.2, RNU6-99P,
AC087276.3, AC087276.1, ENSG00000243721, ENSG00000283393, AC087521.4, ALKBH3-AS1, AC087521.3, EXT2, PEX16, DGKZ, MIR5582, SNORD67, CSTPP1, SLC39A13, SLC39A13-AS1, MTCH2, ENSG00000254780, ENSG00000255452, PHKG1P3, OR5BE1P, ENSG00000290745, OR8I4P, OR5BN2P, OR8K3, OR5M2P,
OR5M6P, LINC02735, ENSG00000273255, RPS4XP13, MIR130AHG, ZDHHC5, MED19, TMX2, TMX2-CTNND1, ENSG00000254601, OR9Q1, OR9Q2, OR5B10P, OR5B3, ENSG00000288788, DTX4, PATL1, PATL1-DT, OOSP3, OOSP2, MS4A2, MS4A14, ZP1, TMEM109, TMEM109-DT,
LINC02954, VWCE, AP003559.1, LOC101927495, ENSG00000255947, DAGLA, MIR1908, BEST1, FTH1, AHNAK, ENSG00000289562, ROM1, EML3, SNORA57, CSKMT, ENSG00000255432, C11orf98, SNORD28, SNORD30, LOC124900306, SLC22A24, PLAAT4, ZFTA, STIP1, ENSG00000289486,
CCDC88B, LOC102723878, AP005273.1, RASGRP2, RPS16P6, MIR192, BATF2, PDCL2P2, SPDYC, AP000944.1, ENSG00000278217, MAP3K11, PCNX3, SIPA1, FOSL1, C11orf68, SART1, CST6, PACS1, RAB1B, ENSG00000254762, YIF1A, BRMS1, BRD9P1, ENSG00000256349
